FHIP2B (Homo sapiens): relations recorded in curated interaction databases

FHIP2B interacts with AARS2 (IntAct) [PMID 34882091]; ABCB10 (IntAct) [PMID 34882091]; ABCB7 (IntAct) [PMID 34882091]; ACAD9 (IntAct) [PMID 34882091]; ACADM (IntAct) [PMID 34882091]; ACADVL (IntAct) [PMID 34882091]; ACSL3 (IntAct) [PMID 34882091]; AFG3L2 (IntAct) [PMID 34882091]; AIFM1 (IntAct) [PMID 34882091]; AK3 (IntAct) [PMID 34882091]; AK4 (IntAct) [PMID 34882091]; AKAP1 (IntAct/BioGRID) [PMID 34882091]; AKTIP (IntAct/BioGRID) [PMID 34882091]; ALB (IntAct) [PMID 34882091]; ALDH5A1 (IntAct) [PMID 34882091]; ANKRD27 (IntAct) [PMID 34882091]; AP3S1 (IntAct) [PMID 34882091]; APP (BioGRID) [PMID 21832049]; APRT (IntAct) [PMID 34882091]; ARPC4 (IntAct) [PMID 34882091]; ATAD3A (IntAct) [PMID 34882091]; ATP2C1 (IntAct) [PMID 34882091]; ATP5F1B (IntAct) [PMID 34882091]; ATP5PF (IntAct) [PMID 34882091]; ATP7B (IntAct) [PMID 34882091].
FHIP2B interacts with ATPAF1 (IntAct) [PMID 34882091]; BSDC1 (IntAct) [PMID 34882091]; C1QBP (IntAct) [PMID 34882091]; CACYBP (IntAct) [PMID 34882091]; CALML5 (IntAct) [PMID 34882091]; CHCHD3 (IntAct) [PMID 34882091]; CLK1 (BioGRID) [PMID 26167880]; CLPTM1 (IntAct) [PMID 34882091]; CLPX (IntAct) [PMID 34882091]; COQ8A (IntAct) [PMID 34882091]; COX5B (IntAct) [PMID 34882091]; CPD (IntAct/BioGRID) [PMID 34882091]; DARS2 (IntAct) [PMID 34882091]; DBT (IntAct) [PMID 34882091]; DCD (IntAct) [PMID 34882091]; DDOST (IntAct) [PMID 34882091]; DECR1 (IntAct) [PMID 34882091]; DHFR (IntAct) [PMID 34882091]; DHX30 (IntAct) [PMID 34882091]; DLAT (IntAct) [PMID 34882091]; DLD (IntAct) [PMID 34882091]; DLST (IntAct) [PMID 34882091]; DNAJA3 (IntAct) [PMID 34882091]; DNM1L (IntAct/BioGRID) [PMID 34882091]; DUT (IntAct) [PMID 34882091].
FHIP2B interacts with DYNC1LI1 (IntAct) [PMID 34882091]; DYNC2H1 (BioGRID) [PMID 26186194]; ECH1 (IntAct) [PMID 34882091]; ECHS1 (IntAct) [PMID 34882091]; EEA1 (IntAct) [PMID 34882091]; EIF3E (IntAct) [PMID 34882091]; ERAL1 (IntAct) [PMID 34882091]; ETF1 (IntAct) [PMID 34882091]; ETFA (IntAct) [PMID 34882091]; EXD2 (IntAct) [PMID 34882091]; EXOC4 (IntAct) [PMID 34882091]; FABP5 (IntAct) [PMID 34882091]; FAM91A1 (IntAct/BioGRID) [PMID 34882091]; FASTKD2 (IntAct) [PMID 34882091]; FASTKD5 (IntAct) [PMID 34882091]; FAU (IntAct) [PMID 34882091]; FECH (IntAct) [PMID 34882091]; FHIP2A (IntAct) [PMID 34882091]; FKBP8 (IntAct/BioGRID) [PMID 34882091]; FMC1 (IntAct) [PMID 34882091]; GARS1 (IntAct) [PMID 34882091]; GFM1 (IntAct) [PMID 34882091]; GFM2 (IntAct) [PMID 34882091]; GK (IntAct) [PMID 34882091]; GLS (IntAct) [PMID 34882091].
FHIP2B interacts with GLUD1 (IntAct) [PMID 34882091]; GNB1 (IntAct) [PMID 34882091]; GNPAT (IntAct) [PMID 34882091]; GOLGA4 (IntAct/BioGRID) [PMID 34882091]; GOLGA5 (IntAct/BioGRID) [PMID 34882091]; GPN1 (IntAct) [PMID 34882091]; GRAMD1A (IntAct) [PMID 34882091]; GRAMD1C (IntAct) [PMID 34882091]; GRAMD2B (IntAct) [PMID 34882091]; GRPEL1 (IntAct) [PMID 34882091]; GTPBP10 (IntAct) [PMID 34882091]; GTSE1 (IntAct) [PMID 34882091]; GUF1 (IntAct) [PMID 34882091]; H1-0 (IntAct) [PMID 34882091]; HADHA (IntAct) [PMID 34882091]; HADHB (IntAct) [PMID 34882091]; HIBCH (IntAct) [PMID 34882091]; HLCS (IntAct) [PMID 34882091]; HMGA2 (IntAct) [PMID 34882091]; HOOK1 (IntAct/BioGRID) [PMID 28718761, 34882091]; HOOK2 (IntAct/BioGRID) [PMID 34882091]; HOOK3 (IntAct/BioGRID) [PMID 28718761, 34882091]; HRNR (IntAct) [PMID 34882091]; HSD17B11 (IntAct) [PMID 34882091]; HSD17B12 (IntAct) [PMID 34882091].
FHIP2B interacts with HSDL2 (IntAct) [PMID 34882091]; HSP90B1 (IntAct) [PMID 34882091]; HSPA9 (IntAct/BioGRID) [PMID 34882091]; HSPD1 (IntAct) [PMID 34882091]; HSPE1 (IntAct) [PMID 34882091]; HSPH1 (IntAct) [PMID 34882091]; IARS2 (IntAct) [PMID 34882091]; IBA57 (IntAct) [PMID 34882091]; IDH3B (IntAct) [PMID 34882091]; IGF2R (IntAct) [PMID 34882091]; IMMT (IntAct) [PMID 34882091]; JAGN1 (IntAct) [PMID 34882091]; JPH1 (IntAct) [PMID 34882091]; KGD4 (IntAct) [PMID 34882091]; KIAA0319L (IntAct/BioGRID) [PMID 34882091]; KIF1B (IntAct/BioGRID) [PMID 34882091]; KIF5A (IntAct) [PMID 34882091]; KIF5B (IntAct/BioGRID) [PMID 34882091]; KIF5C (IntAct/BioGRID) [PMID 34882091]; KLC1 (IntAct/BioGRID) [PMID 34882091]; KLC2 (IntAct/BioGRID) [PMID 34882091]; KLC3 (IntAct/BioGRID) [PMID 34882091]; KLC4 (IntAct/BioGRID) [PMID 34882091]; KRT13 (IntAct) [PMID 34882091]; KRT17 (IntAct) [PMID 34882091].
FHIP2B interacts with KRT3 (IntAct) [PMID 34882091]; KRT31 (IntAct) [PMID 34882091]; KRT6B (IntAct) [PMID 34882091]; KRT77 (IntAct) [PMID 34882091]; KRT82 (IntAct) [PMID 34882091]; KRT85 (IntAct) [PMID 34882091]; KRT86 (IntAct) [PMID 34882091]; LDHA (IntAct) [PMID 34882091]; LETM1 (IntAct) [PMID 34882091]; LMNA (IntAct) [PMID 34882091]; LRPPRC (IntAct) [PMID 34882091]; LRRC40 (IntAct) [PMID 34882091]; MAP7D1 (IntAct) [PMID 34882091]; MAPRE2 (IntAct) [PMID 34882091]; MAVS (IntAct/BioGRID) [PMID 34882091]; MDH2 (IntAct) [PMID 34882091]; METTL15 (IntAct) [PMID 34882091]; MGME1 (IntAct) [PMID 34882091]; MIEF1 (IntAct) [PMID 34882091]; MMAB (IntAct) [PMID 34882091]; MRM3 (IntAct) [PMID 34882091]; MRPL13 (IntAct) [PMID 34882091]; MRPL23 (IntAct) [PMID 34882091]; MRPL3 (IntAct) [PMID 34882091]; MRPL37 (IntAct) [PMID 34882091].
FHIP2B interacts with MRPL40 (IntAct) [PMID 34882091]; MRPL48 (IntAct) [PMID 34882091]; MRPS10 (IntAct) [PMID 34882091]; MRPS14 (IntAct) [PMID 34882091]; MRPS22 (IntAct) [PMID 34882091]; MRPS23 (IntAct) [PMID 34882091]; MRPS26 (IntAct) [PMID 34882091]; MRPS28 (IntAct) [PMID 34882091]; MRPS31 (IntAct) [PMID 34882091]; MRPS35 (IntAct) [PMID 34882091]; MRPS7 (IntAct) [PMID 34882091]; MRPS9 (IntAct) [PMID 34882091]; MTFR1 (IntAct) [PMID 34882091]; MTHFD1L (IntAct) [PMID 34882091]; MTIF2 (IntAct) [PMID 34882091]; MTNAP1 (IntAct) [PMID 34882091]; MYO5A (IntAct/BioGRID) [PMID 28514442]; NDUFA10 (IntAct) [PMID 34882091]; NDUFA12 (IntAct) [PMID 34882091]; NDUFA2 (IntAct) [PMID 34882091]; NDUFA5 (IntAct) [PMID 34882091]; NDUFA6 (IntAct) [PMID 34882091]; NDUFA7 (IntAct) [PMID 34882091]; NDUFA9 (IntAct) [PMID 34882091]; NDUFAF1 (IntAct) [PMID 34882091].
FHIP2B interacts with NDUFAF2 (IntAct) [PMID 34882091]; NDUFAF4 (IntAct) [PMID 34882091]; NDUFAF5 (IntAct) [PMID 34882091]; NDUFB10 (IntAct) [PMID 34882091]; NDUFB9 (IntAct) [PMID 34882091]; NDUFS1 (IntAct) [PMID 34882091]; NDUFS2 (IntAct) [PMID 34882091]; NDUFS3 (IntAct) [PMID 34882091]; NDUFS4 (IntAct) [PMID 34882091]; NDUFS6 (IntAct) [PMID 34882091]; NDUFS8 (IntAct) [PMID 34882091]; NDUFV1 (IntAct) [PMID 34882091]; NDUFV2 (IntAct) [PMID 34882091]; NME4 (IntAct) [PMID 34882091]; NR3C1 (BioGRID) [PMID 31182584]; NT5DC2 (IntAct) [PMID 34882091]; OAT (IntAct) [PMID 34882091]; OCIAD1 (IntAct) [PMID 34882091]; OGDH (IntAct) [PMID 34882091]; PA2G4 (IntAct) [PMID 34882091]; PCNA (IntAct) [PMID 34882091]; PDHA1 (IntAct) [PMID 34882091]; PDHB (IntAct) [PMID 34882091]; PDK1 (IntAct) [PMID 34882091]; PDK3 (IntAct) [PMID 34882091].
FHIP2B interacts with PDPR (IntAct) [PMID 34882091]; PHB1 (IntAct) [PMID 34882091]; POLDIP2 (IntAct) [PMID 34882091]; POLG (IntAct) [PMID 34882091]; POLRMT (IntAct) [PMID 34882091]; PPA2 (IntAct) [PMID 34882091]; PPTC7 (IntAct) [PMID 34882091]; PRPS1 (IntAct) [PMID 34882091]; PTCD1 (IntAct) [PMID 34882091]; PTCD3 (IntAct) [PMID 34882091]; PTPMT1 (IntAct) [PMID 34882091]; PUS1 (IntAct) [PMID 34882091]; PYCR1 (IntAct) [PMID 34882091]; PYCR2 (IntAct) [PMID 34882091]; RBM14 (IntAct) [PMID 34882091]; RECQL4 (BioGRID) [PMID 26186194]; RIMBP3 (IntAct) [PMID 34882091]; RPL12 (IntAct) [PMID 34882091]; RPL34 (IntAct) [PMID 34882091]; RPN1 (IntAct) [PMID 34882091]; RPS12 (IntAct) [PMID 34882091]; RPS18 (IntAct) [PMID 34882091]; RPS19 (IntAct) [PMID 34882091]; RPS25 (IntAct) [PMID 34882091]; RRP1 (IntAct) [PMID 34882091].
FHIP2B interacts with SAMM50 (IntAct) [PMID 34882091]; SARS2 (IntAct) [PMID 34882091]; SCAMP3 (IntAct) [PMID 34882091]; SDHA (IntAct/BioGRID) [PMID 34882091]; SFXN4 (IntAct) [PMID 34882091]; SHMT2 (IntAct) [PMID 34882091]; SLC38A1 (IntAct) [PMID 34882091]; SMG8 (BioGRID) [PMID 26186194]; SPRR2E (IntAct) [PMID 34882091]; SREK1IP1 (IntAct) [PMID 34882091]; SSBP1 (IntAct) [PMID 34882091]; ST13 (IntAct) [PMID 34882091]; SUCLA2 (IntAct) [PMID 34882091]; SUMO2 (IntAct) [PMID 34882091]; SUPV3L1 (IntAct) [PMID 34882091]; TACO1 (IntAct) [PMID 34882091]; TARS2 (IntAct) [PMID 34882091]; TBC1D23 (IntAct/BioGRID) [PMID 34882091]; TDRKH (IntAct) [PMID 34882091]; TGM3 (IntAct) [PMID 34882091]; TIMM44 (IntAct) [PMID 34882091]; TMEM131 (IntAct) [PMID 34882091]; TMT1A (IntAct) [PMID 34882091]; TMX1 (IntAct) [PMID 34882091]; TRAK1 (IntAct/BioGRID) [PMID 34882091].
FHIP2B interacts with TRAP1 (IntAct) [PMID 34882091]; TRMT10C (IntAct) [PMID 34882091]; TRMT2B (IntAct) [PMID 34882091]; TSFM (IntAct) [PMID 34882091]; TTC17 (IntAct) [PMID 34882091]; TUBG2 (IntAct) [PMID 34882091]; UBXN4 (IntAct) [PMID 34882091]; USP30 (IntAct) [PMID 34882091]; VAPB (IntAct) [PMID 34882091]; VARS2 (IntAct) [PMID 34882091]; VWA8 (IntAct) [PMID 34882091]; WARS2 (IntAct) [PMID 34882091]; WDR11 (IntAct) [PMID 34882091]; YBX3 (IntAct) [PMID 34882091]; YKT6 (IntAct) [PMID 34882091]; YME1L1 (IntAct) [PMID 34882091]; ZNF318 (IntAct/BioGRID) [PMID 26186194, 28514442, 33961781].